spindle microtubule (GO:0005876)
Danio rerio, FishEnrichr library GO Cellular Component 2018

Set type: genes annotated to a Gene Ontology cellular component

Genes (10):
ska2 aurka kif11 aurkb klhl22 ska3 ska1 klhl21 arl3b nusap1
